Factor: KDM4A (lysine demethylase 4A)
Organism: Homo sapiens
Source: GTRD 20.06 (part 6 of 6)
Method: at least one ChIP-seq meta-cluster of the factor in the promoter, -1000 to +100 bp from the transcription start site

Bound genes, continued:
SLC18A3, SESN1, AC009720.1, OTUD7A, PTDSS1, DHRS1, COL16A1, LEMD1-DT, KRT7, DENR, CACNA2D4, IL17D, UVRAG, MRC2, SUMF2, IFI44, NKPD1, SYVN1, LOC105369167, B4GALNT2, JADE1, RSF1, SRRD, WDTC1, EXD3,
EBAG9, LNCATV, ENSG00000266904, EFEMP1, NDUFA9, SSBP4, MOB4, EPC1-AS1, MAP2K5-DT, ZC3H12C, ENSG00000242797, CCDC183, SSR4, MBL1P, ENSG00000242759, ZDHHC8BP, ARPIN-AP3S2, MCPH1-DT, GSPT2, FBXO3, LRCH1, SLC22A8, TARS1, TEX55, EIF2AK4,
ZFP62, IFI27L2, ENSG00000226419, VMA12, INPP4B, ENSG00000260992, NLK, FAM185A, HPAT5, CBX3P2, DHX33, ENSG00000240875, ANXA11, ENSG00000278887, PDE8A, SLC4A1AP, GDF6, NEMP2, DGAT2, SPTSSB, SMOC2, KIF1C, RAB43, PACRG, ENSG00000280571,
ITGB4, DSEL-AS1, AC027801.1, GSTO2, ENSG00000267472, ENSG00000277602, SLC25A53, SNX9, C4orf51, WARS1P1, ADCY8, ACOT13, ENSG00000253688, CRY1, SLC18A2, CEP290, AC096649.1, CLDN7, LINC02366, HDX, AP003419.2, ENSG00000225675, LYST, RNU6-927P, PPP2R5D,
KCTD21, ZNF106, CSNK1G3, CIAO2A, AL162386.2, KLHL2, CDCA4, SPAG4, ATAD2, AC064836.3, TMEM9B, NUDCD3, CRTC1, MYBBP1A, LRRC71, CD37, RAB17-DT, PIK3R4, RMND5B, ENSG00000243024, NF2, MIR3936HG, RAMP3, TMEM53, ENSG00000267166,
ENPP5, MFAP4, PRKG2, ENSG00000271991, ANGEL1, TNFRSF10A-DT, TOX4, CD80, CTNS, ANK1, ZHX2, COG6, ADAM19, SDCBP, LRP2BP, ZBTB38, ZNF331, EXTL2, ENSG00000283635, SNX2, PDX1, ENSG00000280233, LYSET, TMCO1, CRYGD,
SLC6A12-AS1, EPB41, DKFZP434A062, SUMO3, BMS1P4-AGAP5, ARHGEF25, CES4A, TFAP2E-AS1, EDF1, TNFAIP8, LINC02722, ZNF438, RGS17, MIR618, FRG1FP, AC092279.1, POLL, ZFHX3, KCNQ1DN, RGL3, MIR5091, TIMM22, ETV4, USP46-DT, EDC3,
ZNRF3, SLC17A5, RBBP4, AL359878.1, ZNF490, KCTD3, RPL32P3, ZNF646, DLGAP3, CATIP-AS1, AC246785.3, IKZF3, DR1, AL451069.2, BAG5, PDCD11, RETREG1, GREB1L-AS1, TMEM38A, RNU6ATAC36P, ENSG00000262879, TJP2, XXYLT1, ATOSA, SPCS2,
TMEM268, YAF2, HCK, BCL11A, MIR6793, TIMP3, VKORC1, AC242426.3, WTAP, CSDE1, UBE2D3, LINC-PINT, SETBP1, ENSG00000271855, RRAGC, AC093152.1, REV3L, TIRAP, DDX1, H3C11, PLEKHM2, NOC3L, ENSG00000267228, MED4, NPDC1,
PRSS8, DCAF12L2, SLC52A2, SLC35D4, SMPD4BP, EREG, SEC61A2, FBN3, ENSG00000256646, ENSG00000180385, ADAM20P1, TIPARP, FXN, AC132872.1, PATZ1, SYDE1, ZNF488, TMEM14B-DT, ENSG00000233246, NKX3-1, REL-DT, FBLN2, ZFAND4, GMPPB, GNA13,
COXFA4L3, WASH3P, TMPRSS4, N4BP1, RECK, HNRNPLL, GADL1, TAFA4, RALY, ENSG00000248101, AC022182.1, CARHSP1, ADCK5, YBX1, LOC100507250, HELB, C2orf69, ELAVL1, AHCYL1, ENSG00000224311, GRIA2, PRXL2C, SLC16A5, ENSG00000250770, PRR4,
TGS1, CIDEA, OTX2, SGPP2, MIR4757, OXSR1, KCNIP3, MYZAP, RABGGTB, ANKRD40, CPXM1, ACOT9, MAP1LC3C, DAPK1, ZNF684, FAM222B, ENSG00000231747, BDH1, C8orf88, ENSG00000239809, HOXC10, HEATR5A-DT, PSMD14-DT, GTF2H3, ENSG00000232504,
ALPP, MANEAL, PALM, ENSG00000271443, DECR2, RGMB-AS1, RAB2B, LAMA3, ENSG00000237668, SLC7A1, FN1, VSIR, ENSG00000236677, MIR616, PCNX2, ENSG00000236894, INPP5B, MIR1226, YEATS4, ATF7IP2, SYCP2, IKZF5, CNPY4, MAPDA, KATNIP,
ENSG00000063587, SCN4B, MIR6508, AC009309.1, ATP2C1, ARHGAP24, TAF4B, MRM1, TRIM23, ENSG00000283515, MRPL13, HECW2, ENSG00000234509, EPB41L4A-DT, VCAM1, C5orf15, SOCS2, ZNF816, PAXBP1-AS1, SH3BP5L, ENSG00000214999, MIR4521, YWHAH, AC007389.5, NAT16,
ENSG00000230695, LIX1L, PZP, THSD4, OXNAD1, MDH1, CTPS1, ENSG00000271581, MASP1, NPB, SNF8, ENSG00000271727, COL26A1, TWSG1, DCTN3, HNRNPF, ALG1, NECTIN2, ZDHHC14, TUSC1, ENSG00000272273, HSPA8, SDF2, NDOR1, KCTD10,
CYB561, IL2RB, SLA, INCA1, DRAP1, LOC100507562, ENSG00000269037, SLC2A9, NMNAT1, AC020743.2, HNRNPH1, AC016405.2, AL449266.1, ARHGEF19, AL139123.1, ZSCAN5A, SIL1, NOP10, RPAIN, GDNF, ENSG00000111780, PHC2, KLHL5, AC073476.4, GAPVD1,
ITPR1-DT, DLGAP1, DEMA1, RHPN2, AD000671.3, ZNF426, SAP130, RELL2, AKR1D1, UPB1, MBD1, ARL9, RPN1, TMEM131, PLAC8, ANKRD60, TMUB2, AP5Z1, PPP2R2B, LRRC74B, CBX2, DPCD, NKD2, TRMT1L, ZNF407-AS1,
TMEM198, FOXO3, LINC01586, ENSG00000254286, ENSG00000257545, CPLX3, HELLS, AC008735.2, ENSG00000270811, FAAP100, AASDH, ZKSCAN1, SEC24A, ARSD, ZNF155, UBE2V2, MXRA7, SIRT6, DMBX1, STRAP, SUGT1, KMT2B, NPHP4, AC145285.6, ENSG00000258376,
GRPR, EXOSC5, KCNQ5, FOXA1, SLC35G1, HPSE2, CDKL3, ITGA3, VTRNA1-3, EHD1, TATDN3, CPEB2-DT, HIF3A, ZNF77, LMO2, RBBP5, HMGB1P19, FAM151B, ENSG00000105889, SLC4A11, STOX1, TEX261, CAPN10, CENPH, WRAP73,
GCLC, KCTD7, PITX3, BAZ2B, ENSG00000280417, TBC1D16, SMG1P1, TSGA10, TMEM198B, ENSG00000279407, XAB2, MRPS15, CSF1, VLDLR, ENSG00000240163, MRPL36, ADNP2, ERCC6L2-AS1, IPO9-AS1, SCP2, GNB1, ENSG00000280262, CASC2, CACNA1G, WIPF1,
TDRP, AMIGO2, SAMD14, B3GNT4, CDH15, SNRNP200, ENSG00000232022, LETM2, CNTN5, EID1, EIF2S1, DNAH11, NCBP2AS2, GPX8, MYO6, ENSG00000171570, CFLAR-AS1, PUM1, NCAM1, ENSG00000230185, RN7SL366P, MTAP, OIP5-AS1, FAM47E, PAK3,
LOC105377134, GPSM2, PDLIM4, SLC11A2, CFAP20, PCDH15, SCARNA14, AC093503.1, COL6A2, IGF2, MIR5189, SEZ6L2, UFD1, POLD4, CRACR2A, NYAP1, RCN2, ENSG00000237945, UBE2C, EIF1, ENSG00000272524, DMXL2, ZNF768, RN7SL385P, SELL,
MAT1A, ENSG00000267191, YAP1, TBL3, ENTREP2, CRHR1, AC011445.1, DCTPP1, ZKSCAN5, ENSG00000272969, STPG3-AS1, ASH1L, SPTY2D1, ACKR1, EMG1-1, KCTD17, RPRD2, MIR3613, COMMD6P1, ITGB1BP1, NDUFS3, CNR1, FAM228B, UBQLN2, ZCCHC4,
WDR45B, SAMTOR, ENSG00000255027, ENSG00000228404, ENSG00000279491, ENSG00000215440, WDR59, BICRA, PEG10, HOXD13, MACROH2A1, CASP3, ENSG00000255916, HLCS-AS1, ASB1, EFNA2, ZNF362, TRMT11, FLNC-AS1, AC068473.2, ENSG00000249330, CENPQ, ABLIM3, TMEM256, ENSG00000254860,
ENSG00000257954, DPYSL2, DCXR, ENSG00000261427, SYNC, AC009061.1, BZW2, PIWIL4, IFT80, ARL6IP1, NABP1, ZNF273, MPHOSPH6, OGFR-AS1, PCNX3, SLITRK4, VCAN, KCNK2, HS3ST1, KIF21B, ENSG00000272710, RN7SL471P, ENSG00000255568, AHSA1, FOXL1,
A2M-AS1, TBPL1, TM9SF1, YIPF7, CASD1, ENSG00000269961, EPHA8, LOC124904411, ENSG00000246250, TSPAN16, BHLHA15, HMX1, ACSL1, OR4B2P, LRRC4, ZNF529-AS1, ANKDD1A, UBAC2, LINC00641, TAL1, ATF6-DT, TPM1, SLC35E1, AL035701.1, CIT,
AARD, HEG1, MIR6781, MAP3K20, MIR6790, XPO6, NCOA1, GOLPH3L, RNA5SP174, RPS19BP1, RAET1L, SOX12, MALSU1, AARS1, ENSG00000261514, AMIGO1, AL359915.1, IRS4, ZNF503-AS2, HAL, CDC7, AL008635.1, FBXO43, FBXL18, KIF5C,
PPP1R11, CTSD, SMURF1, PHGDH, EIF3H, RAB11B-AS1, KCNK4-CATSPERZ, CEBPB, PTGES3L, TNS3, ORMDL1, GRB2, ENSG00000213087, SPACA6, GGCX, C1QTNF7, ARGLU1, TPI1, DXO, BRD4, HIBADH, TMEM167A, TFE3, RAPGEFL1, IL12B,
SPAG17, VPS54, LOC124902723, PRSS56, STRADA, NIPAL4, SIPA1L3, SHKBP1, RNF216, RAB3A, DNAAF1, LOC102723324, GABARAPL1, BTN2A3P, HTR4, NT5DC2, ENSG00000261071, TEDC2, TMEM223, AGTPBP1, GMPR2, RAF1, PSMA3-AS1, ALOX15, NUDCD2,
AC108134.2, TP53I13, ADORA2A, XKR4, ZFP28, AC087392.5, ZFAND2A-DT, PFDN5, LBH, GAN, LOC124904048, MEF2A, LOC124900410, PRKAB1-AS1, ARPIN, TOP3B, HESX1, TCTN1, SH2D3C, PRSS22, ENSG00000250309, APCDD1, MTCL1, UBE2E3, ZRANB2-DT,
PACSIN3, SNED1, ENSG00000236200, CASP2, ECE2, E2F6, MFAP2, TCTA, SPTAN1, LOC124904917, APBB1IP, RFX2, AC098850.2, GPR37, ENSG00000256966, TMEM258, PRKAA1, NIT1, ENSG00000214807, GPR162, IFT27, ROCK2, CCDC127, MIEF1, BAD,
AL158055.1, CCDC186, VWA1, RPL41, TFPI2, ZNF483, CRACD, HPRT1, KLHL18, TSC22D3, C10orf53, BAZ2A, ENSG00000271849, HCLS1, AC074135.1, SEMA4G, SBNO2, IRS1, NUDT15, SLC25A11, ENSG00000270024, NENF, GABRQ, RAET1G, EML1,
NSUN3, MAP2K2, SLC1A4, TTBK1, CCDC191, ZMAT2, ENSG00000262728, L3MBTL3, DDB1, H2AZ1, TRMO, FAM20B, JMJD6, MTCH2, TLCD4, BARD1, VPS18, FAM20A, ENSG00000176124, DESI2, SULF2, EGR3, SYS1, ENSG00000255517, ADAMTS17,
RBPJL, ATAT1, HECW1, PRRT4, LEMD3, PPP1R13B, OSGEP, AL109614.1, ENSG00000267120, TSTD2, LRRC8B, TFG, ZNF793-AS1, PPP2R5C, SERPINI1, CEP63, ZNF557, GNG2, CFAP52, HES7, MIER3, RNF182, SMIM14-DT, AC091588.1, PSME4,
ENSG00000139323, ZNF620, ZNF665, ZFPL1, FLAD1, UBL7, MIR22HG, AC137579.1, VWC2L, IDI1, B4GALT3, EFCAB11, THOC7, TMEM250, HAUS8, LINC01852, FLJ33534, IRAG1-AS1, SPG11, ENSG00000232081, DNAJC24, HCCS, H3C6, CA2, ZNF175,
TDRG1, RIMS3, CLCN4, AL138787.2, CUL1, RPLP2, CTSH, ENSG00000272645, ZNF564, FOXN2, ZNF512B, SCML1, SBF1, PTTG1IP, VPS26B, FAM53A, ENSG00000255339, ENSG00000276185, FBXW8, MPV17L, PER2, HLA-DMB, GNG12-AS1, PLAG1, AFF4,
PDGFA, GLI4, DCAF5, TPI1P2, GNG5, BNC2, ARB2A, UMAD1, RAI14, ENSG00000272888, ENSG00000280040, AJAP1, RRP12, EIF2AK3-DT, ZNF749, CYP7B1, DORIP1, VCPKMT, SNRPN, BEX3, TGDS, RNF212, ENSG00000235944, TUBGCP6, MYO5C,
WDR31, GLTC1, ROBO1, AC006238.1, ENSG00000260927, URM1, PQBP1, MYL3, UNC5CL, CC2D1A, ARHGEF2-AS1, PPP1R26-AS1, METTL4, CCT3, ST8SIA5, IFT46, CDKL2, H2AZ2, SLC2A4, SERHL2, PSD, OXA1L, ENSG00000277755, RAPGEF2, FOXD4,
NOL4, ARHGAP25, IGFBP5, RN7SL447P, CDK8, SEPTIN4, ZBTB8A, SPCS3-AS1, ESCO2, PIGX, SLC29A2, FAM131C, VPS26A, CROCC2, RPS13, ASAH1, CDR2, AC044802.2, RNU6-951P, CYREN, ENSG00000246095, ENSG00000271335, VAV3, HSD11B1L, ENSG00000278922,
FGGY, KIF11, RRN3P1, HBM, RAD17, DSCAM, ENSG00000230634, MIR4654, GNL2, ENSG00000260874, STAT5B, SOAT1, AC073842.2, GIGYF2, TMT1B, ETFRF1, PI4KA, XRCC3, ZBTB35, ENSG00000256633, CEP95, LRRC4C, ENSG00000272933, ENSG00000215447, ELP3,
REEP5, MIR4754, RNA5SP21, PPP2CB, YJU2, MED28-DT, DNAJA2, ENSG00000253320, ECSIT, WNK1, ENSG00000228801, WBP1, ADCY3, PCSK2, KIAA1614, INTS12, RN7SL33P, SSNA1, TMEM63B, C5orf22, STK11IP, NBEAL1, HINT2, CHGA, ENSG00000229435,
AL357078.1, RANGRF, AC003986.2, ACTR3B, BPNT2, SLC35F6, C22orf39, AP001412.1, AC004882.2, SNAI1, DNAAF6, SPON2, TMPPE, HSPA4L, XRCC1, ILF3-DT, ZNF320, SRC, PLXDC2, ENSG00000228624, VTA1, USP24, MCCC1, BAIAP2, IPO13,
PKN2, CHD4, GALK1, PITPNA-AS1, PDE4A, GINS1, SFRP4, SEC14L2, GORAB-AS1, MCC, EFNA4-EFNA3, LOC101929408, RBX1, SHISA4, ENSG00000280160, ENSG00000272619, SNORD15A, CHAMP1, PPP1R26, AC068389.2, SLC66A3, ARSA, FEZF1-AS1, WNK4, ENSG00000235159,
HTATIP2, ENSG00000258748, LRAT, TMEM132A, STX3, SLC25A27, SMARCC1, TENM4, AANAT, DGKA, NUDT14, LINC01409, LOH12CR2, MLXIPL, LARS1, RCC2-AS1, CASP8AP2, GGH, ARHGAP23, E2F5, SKAP2, ENSG00000223984, MIR193BHG, TAF13, AL161669.3,
RUNDC1, LMF2, ENSG00000227110, FHIP2B, VKORC1L1, HDHD5, CD81, PEAK1, SUCO, RAB34, LINC00612, FRRS1, ADGRA2, LDAH, FER, FAM184A, BCORL1, OXLD1, ZNF747-DT, LRRC41, SGCZ, TTI1, MEST, LINC01849, FRMD3,
SORBS2, CHPT1, TSLIG1, CTTN, PRORP, LOC400622, NT5M, ZNF384, BTBD3, AC005597.1, LINC01140, SOX13, PPHLN1, AHCTF1, SLC39A1, TMEM240, FRS2, MTARC1, LRFN4, HTATSF1, SLITRK2, ICAM5, NDFIP2-AS1, RN7SL736P, CDC42EP3,
ENSG00000272662, FCGRT, CLDN5, ATP6V1E2, AL137856.1, ZFC3H1, BACH2, ENSG00000255439, ITGA2B, SLC67A2, AP000894.4, FIG4, MIR34B, H2AJ, GFRA1, FRAT2, GRM7, OVOL2, AZIN2, XPC, TPCN2, AF213884.3, SETD6, UBE3B, RAB33B-AS1,
TMPRSS6, ENSG00000272410, NKX6-2, ECH1, PRMT8, RGS7BP, C1QL1, NUP133, NSUN7, NTPCR, EPHX3, SLC44A2, RN7SL329P, MIR4795, ACTR1B, TSPY26P, ENSG00000228065, ENSG00000226659, ENSG00000267022, SQLE, RRBP1, NDUFB4, ZFP3-DT, ENSG00000264860, SCTR-AS1,
NAA30, MDFIC, DIPK2A, ENSG00000268400, TASOR, DNAJC27, FAF2, BRD8, ENSG00000233673, PALS1, LTA4H, ENSG00000274322, WNT4, PFKFB3, SEC14L1, LOC100419668, PLPPR2, LHCGR, ENSG00000232599, CDC14A, WDR87, ENSG00000184012, ENSG00000266969, YIPF2, MRPL57,
FBXL15, CSTP2, UBL4A, LINC01426, ARHGAP36, TEP1, PLSCR2, LOC105374796, ZNF383, ZNF391, LINC00857, ENSG00000251015, FTX, TMEM134, FAM120A, TMEM18, ELMOD1, ZIC4, LBHD1, IKBKG, ANKRD33B, RSPO3, GCDH, KAT7, TFB2M,
KREMEN2, LOC101928335, AL136361.1, AC119427.1, YTHDF1, ATL2, TCTN2, APEX1, FNDC1, EEFSEC, ENSG00000266256, LINC01159, BPNT1, HOXB3, SH3RF1, WDPCP, LINC01460, GTF2IRD2B, EHD4, ZNF316, EPN2, TUBB6, TNFRSF25, FAM111B, ATP6V0A4,
FBXL6, AC006450.2, CTB-30L5.1, ATXN7L1, LOC100132834, MASTL, ID2, ALS2, ZNF664, UCP1, PLIN5, GALNT14, AL121906.1, VPS37D, AC012676.3, MYLK, TIAM1-AS1, SYN2, DUX4L37, CNOT6, LOC102724135, FBXO17, RUNX2, ENSG00000242136, PPID,
UBXN7, CCDC169, PLIN3, ABCA7, SMARCD2, ENSG00000124593, HSF4, CCAR1, DYRK1A, C17orf75, EIF3D, YES1, TADA3, KIAA0232, SH2B1, PKN2-AS1, NPM3, STK4-DT, MICOS10-DT, SEMA6A-AS1, CMTM2, CHMP4B, POLA1, ENSG00000249249, SUSD1,
PHF10, OTUB2, AC018553.1, SGCA, ENSG00000249673, HACL2, ZNF836, ZC3H18, GNAS, MAST3, CCDC126, MRFAP1L1, BICRAL, CYBA, RAB32, CYP2A7, RNF103, DKK1, TGFB3, RNU6-9, ABCC13, ENSG00000262660, RBM5, RFX7, STOX2,
ZFP28-DT, KCTD6, CCS, ENSG00000218672, TRIM28, IRF7, MTIF2, ENSG00000224086, SNN, DNM2, HSP90AA1, TRIM59-IFT80, CCER1, AKAP1-DT, GPN2, WDR83, NIPAL3, ZNF138, FGF12, TRIM26, RBMS3, TPT1P3, ERBB3, UCP2, STOML1,
ZNF695, EMC3, LSM1, PEX19, RNA5S17, RCAN2-DT, CADM2, HERPUD1, CTNND2, SMOX, LRRFIP1, CDKN2A, SLITRK1, DUBR, KIF15, DPP9, ZNF20, AC011815.1, LINC02356, FKBP3, TDH, ASNSD1, PDXK, AP002478.2, LOC375196,
ENSG00000234350, UBR7, C1orf35, NDUFAB1, B4GALT7, ADCY9, PICK1, PAQR5-DT, GABRA2, DCP1A, LRCH2, PPP2R1B, ENSG00000279774, MESTIT1, ENSG00000280406, UNC5C, PDZRN4, FOXO1B, TEN1-CDK3, MEIS1, LHX1, WDR43, CAPN1-AS1, PNLIPRP1, MRPS27,
RSRC2, NEK5, MTX1, POLR2I, PKD1L2, TAX1BP3, ATP2B2, MALT1, ITFG2, MPG, COPS3, DNAJC5, GMFG, SYT15B, ECRG4, AL139099.4, ENSG00000279329, AGA, EARS2, KLHL27, ELMOD2, ENSG00000260219, ENSG00000203546, RANBP2, PIGN,
VPS37A, RREB1, SAFB2, YPEL3, LGI4, AKR1A1, AP000892.1, CNRIP1, CYC1, EXOSC4, TMEM128, AP2B1, NXT1, TOR1A, ENSG00000282996, HEY1, MEGF9, RUSC1-AS1, C8orf82, OR13D2P, TM9SF4, IL13RA1, ENSG00000234678, ZBTB14, NFKB2,
SYS1-DBNDD2, FES, MRPL39, PANX2, ILK, NPY5R, GRIK5, POLR1H, DENND3, ENSG00000258633, ENSG00000237753, ENSG00000279306, PPP1R9A, ASPSCR1, ENSG00000204121, EXOC1L, LHFPL5, ENSG00000248121, OSER1-DT, DHX29, ZNF212, RAB1A, PRR13, PRUNE2, ATP8A2,
ATG12, PLXNA4, FEM1C, GNB5, OAZ2, ATP6V1D, SAXO5, KHDRBS1, ENSG00000255443, HS2ST1, TBC1D22A, DUSP5, MTCL3, ENSG00000265356, WAC, NDUFAF7, PABIR3, SCN7A, TRIM22, PODXL, ENSG00000259738, SPICE1, RAPGEF5, LRRC7, INTS6L,
ZMYM4, PSD2, ENSG00000214669, CYB5A, UFSP2, CD19, ARPC3, TMC8, OXGR1, PIGV, HSD3B7, SYCP2L, PCDHB1, SNCB, ENSG00000272078, PPP5D1P, GOLGA7, LYRM9, PLPPR4, RAG1, ENSG00000255104, KDM1A, HUWE1, CLN8-AS1, GOLGA8A,
MTUS1-DT, MIR6720, GREB1L-DT, ENSG00000269303, ENSG00000280211, MIR4500HG, GPRC5A, SCAND1, SMPD2, UNC45A, UNC13B, ATRNL1, GIMAP4, LOC105370670, ANPEP, LINC00667, KDM1B, FOXP1, POLG-DT, EMD, CNPPD1, MCM3AP-AS1, SPIDR, PES1, HM13,
AC005332.1, IFT56, DPPA2, OTOP3, ESRP1, SIM1, RTKN2, BORCS8, ANKS6, TSNAX, NAP1L5, A1BG, LRFN5, NLGN1, ACTG1P25, CSTF3-DT, C1orf21, TMEM117, ENSG00000281311, GPRASP2, SS18, SWI5, GAL3ST1, TTC28-AS1, BCAT1,
CLHC1, POLR2H, SLC12A5, PHKG2, TRIM7, SYK, ADCY6, AF111167.1, ZNF519, ENSG00000214826, SMARCD3, DPH1, GGA3, NUP153, PRKD3, NICOL1, CDH22, ENSG00000279161, SNX10-AS1, UBE2I, TMSB4X, SPDL1, VPS28, MOB2, TXLNG,
ARFIP1, CFAP70, TSHZ3, TLCD5, WASF1, PPIB, RRP7A, EIF4E, CYB5R3, DOCK10, DHRS3, KCTD15, ENSG00000229437, AMDHD1, SLC15A4, LRIF1, NPM2, NARF, CYP24A1, MB, TMEM63A, COSMOC, CLCN7, SDC4, ZNF581,
LPCAT3, UPP1, TLCD3A, MYO10, N4BP2, ENSG00000250349, WIPI1, BMP4, IRF6, UBE2V1, PRR5L, TOX-DT, KAZALD1, RETREG3, PLCXD2, CYB5B, GLCCI1, FAM117B, ADPRS, NEUROD1, SRSF1, MIR638, ENSG00000243479, PLA2G2A, LINC02569,
METTL6, KCNS1, FAXDC2, C8orf34-AS1, ENSG00000259475, TIGD2, B3GALT6, PDE9A, DDX21, AL022157.1, TBX21, FAM86GP, FOXN4, ENSG00000258777, PTOV1, GABPB2, JRKL, ENSG00000245156, DLAT, WHRN, FAM174B, LOC124904535, NAA10, CLASP2, GPAA1,
SF3B4, AC069213.1, SNAI3, APLF, ASB16-AS1, CA12, ENSG00000280187, H3C1, CDC34, ENSG00000273796, CAMSAP2, GPRASP1, CASC3, NCBP3, BRINP3, MIR1268B, CRBN, UBFD1, ST6GAL1, ATP23, FBRS, KMT5C, CCNQ, ENSG00000272192, AC005779.2,
HSBP1, BX255925.1, ENSG00000119812, KDELR3, ENSG00000264920, RPL23, RRP9, AC011498.2, CANT1, PPP1R16A, AKR7A2, ENSG00000260093, ENSG00000236555, LINC01634, EXOSC1, PGK1, PCDHAC2, CCDC92B, CACNG2, ENSG00000186369, ZNF501, AC027243.2, ZNF74, CYBC1, DYNC1H1,
JAZF1, RRAGD, SCAI, MCHR2-AS1, POU2F2, METTL23, ERC1, AC091153.4, STK16, POLD1, SNX10, POU4F1, ZNHIT6, ENSG00000273784, DIP2C, ENSG00000231294, UPF1, ZMYM5, ABCA5, GADD45G, GJB2, PRDM1, UST, ANP32B, PCSK6,
SUFU, ENSG00000267179, PTPRD-DT, PTPRU, PROSER1, MYCN, SLC12A4, ENTPD2, XRRA1, MBTPS1, ENSG00000273331, FRMD8, MRPL49, PTH1R, PRRG2, ARID1B, KCNAB2, ENSG00000280161, AC139493.2, SMC4, DEDD, ZNF473, CARD8-AS1, RAB6A, RGS10,
AC013394.1, MAP3K2, AC004156.1, IGF2BP3, YBEY, AL035415.1, LZTR1, ENSG00000223646, MEX3A, DYNLL2-DT, ENSG00000223935, EFHB, POLR3H, SLC44A4, ANAPC10, TRIQK, LNCOC1, DNTTIP1, SLC25A10, AC136618.1, ENSG00000227195, MRPL34, AC103724.3, LIMCH1, WDR27,
ZNF419, SNX12, MIR4744, HDAC11, METRN, ZNF772, TMED10, CZIB-DT, HRH2, CNIH3-AS2, ZNF621, LINC02321, BSN-DT, GDF9, CEP19, MPV17, PUSL1, HTT, ENSG00000228702, ENSG00000263809, ESYT1, WWTR1-AS1, TAF10, DHX9, SNX21,
RUFY3, SRM, SAYSD1, TXNL4A, PIP5KL1, OSGEPL1, MAP2, TFIP11-DT, AC242426.2, PRKCD, POLR1HASP, ENSG00000224786, TCEAL4, GAS6, NDUFAF5, ENSG00000188223, CSK, LINC01404, PPP2R3B, SUPT4H1, TMLHE, GDPD5, ZNF818P, AKAP9, SNORD2,
PEX5, LUZP2, PAX6, GTF2B, GSTZ1, FOXK2, ADAMTS3, DDX59-AS1, TPGS1, IGLVI-70, TNFSF15, DPY19L2P4, MAP4K3-DT, DNAJB4, MBD6, SPPL3, PLK5, VAT1, ENSG00000185168, AC140725.1, ALDH2, CAPZB, TNRC6B, CCDC9, ANKRD39,
ENSG00000248503, SNX1, RNF111, TUBD1, SDF4, NOP35P1, PLEKHF1, NEDD1, SALRNA3, PPP3CA, MERTK, HMCES, IKBKB, H1-8, FDXR, ENSG00000242242, RNF14, AC113194.1, NOVA1, RABGAP1L, AASDHPPT, PDZD2, PSMG4, AL161421.1, OCEL1,
ALDH6A1, ULBP1, SGO1, RRS1-DT, TMTC1, ZBED11, BAZ1B, CRAMP1, ENSG00000252139, AGAP3, NPM1P30, TXN, AC034206.1, TGIF1, MIR4487, AC104472.1, CNTROB, ADORA2A-AS1, ENSG00000260549, MIR4449, MOK, CYB5R1, RALGAPA1, SCD5, PARVB,
LINC01134, CCNY, KCND1, TMEM59L, SMG7-AS1, GFOD3P, RRP8, TRAPPC9, IL12RB2, TPM4, AMMECR1L, EIF4G1, LDLRAP1, LIN7C, ENSG00000258655, ZDHHC20, HAS1, TEX30, PELI3, CDH23, ACVR1C, CLDN2, KBTBD11-OT1, HSPB1, RAB3IL1,
KBTBD2, LOC101927344, DELE1, TRIM44, TMEM184B, PHLDB1, GABPA, CCDC28A, ENSG00000273062, SLC26A8, ALG14, TRGV8, SNAPC5, MED14, LHX1-DT, IDH3B, RALGAPA2, SLC26A11, EXOSC9, HSF2BP, DOK6, PXDC1, WNK3, SLC24A4, PRKAR2B,
MAGI3, PSMB8, ENSG00000283580, AC004830.2, PEX11G, ENSG00000267799, GPR107, SSBP1, MINCR, USP5, CMC4, VPS4B, RIPK2, AC134349.1, DERL3, RHOXF1P1, FDX2, AL357314.1, ENSG00000196826, ZNF264, ENSG00000249745, MIR9-3HG, TPH2, SLC44A3-AS1, PRR7,
ENSG00000256566, LOC124904242, KCNH5, LBR, ANKEF1, ENSG00000249773, TNFAIP3, PTPRD, SMAD6, AC005625.1, MELTF-AS1, RPL22L1, DPP8, DNAJB11, CFAP44, TET2, FYTTD1, ITGB7, GATAD2B, ABCD1, MVD, TRMT6, FLVCR2, ENSG00000278144, ATP6V1C1,
DDX39A, ENSG00000177822, PNRC2, TESC, RPS6KA5, PLEKHO2, ADAMTS5, SLC12A9-AS1, LINC01707, ENSG00000273179, MIR7155, ZNF747, CENPI, OXCT2, ELK3, WDFY3-AS2, ZNF324B, ENSG00000257327, ZC2HC1C, RPPH1, DEPDC4, DAW1, LINC02846, AGPAT4, CRIM1,
CDHR3, GALK2, ERGIC3, CMIP, MID1, KDM4A, LEKR1, ENSG00000112541, PCDHGB6, GRHPR, NME5, ATAD3A, CSRP1, TWF1, AACS, ZMYND19, SELENOO, LOC105373974, LINC01635, CLEC12A, DHCR24, SLC1A5, RFC5, KCNG1, MBP,
LEF1, TIPE3, AC001226.1, ZNF507, SNHG1, SHROOM3, RNF152, ANK2, CFAP45, MRPL38, KAT8, ATP5F1B, SFT2D3, TMEM165, NFE2L1, UQCC5, CENPB, COQ8B, MXD1, SLC38A12, ENSG00000225302, ENSG00000256594, ZNF460-AS1, SENP8, C2orf48,
OTUD7B, RSPH4A, ENSG00000283228, CLPP, ZPBP, ENSG00000255045, BICD1, PTCD3, ENSG00000245958, AC010547.2, ENSG00000230091, MFSD12, ATP6AP2, SIX2, NARF-AS2, TOR1AIP2, TMEM179, CIZ1, CHD1L, RPL23AP79, ENSG00000233928, ENSG00000272617, ENSG00000262133, MIR210, AC008403.3,
PATL2, ACHE, C1orf74, RTF2, CDH20, G2E3, MTA3, SLC35F2, ENSG00000225712, SYNGR4, FOXM1, TLCD3B, LINC01511, RFX4, CDC6, LRRC27, PNKD, ADAMTSL3, LOC101928796, RAG2, SCARF2, BMP8A, MAP4K2, ENOSF1, PSMG2,
MAGEF1, ENSG00000231856, DPP7, PIGQ, RRM2, TRIM35, TEX14BP, PTPRN, CAMSAP1, SLC25A33, WNK2, SRP54, SNRNP70, AQP5, LINC02980, AC006026.3, ACOX1, ZNF502, PCDHAC1, SLC37A3, GTF2IRD1P1, CERS4, GOLM1, LL0XNC01-250H12.3, TMEFF2,
LINC02681, NOL3, TTC13, EGLN1, PRH1-PRR4, CYP46A1, SWT1, EEF1G, AC017083.1, PRDM6-AS1, RTN4RL1, AL022322.1, AL512598.1, TRIAP1, AC099788.1, SLC27A4, MEGF8, ENSG00000259130, ENSG00000248668, HDHD2, PSKH1, ERG, KLHDC2, NLGN2, THYN1,
LOC100506235, SPMAP2L, RABGGTA, AC009120.2, CELF2, PLPPR5, RAE1, PSTPIP2, ENSG00000205464, SMPDL3B, NECAP2, AL500522.1, SPOCK3, P2RX6, IQANK1, MDM2, AC109462.2, CYRIB, ADRA2B, ENSG00000258384, NCOR2, NDUFAF6, RUFY1-AS1, AP5M1, JMJD4,
SRP14-DT, SLC12A5-AS1, MSGN1, CLCN2, ABCC10, LINC02168, MRPL2, ENSG00000186448, ENSG00000258704, ELMO2, OSCAR, SLC37A4, PARD3, OBSCN-AS1, MRI1, NF1, UCHL1-DT, ULK4, ZCCHC9, CLTB, XRN1, ITSN2, SLC25A32, SSH2, ENSG00000279114,
CBFA2T2, WDHD1, SNTG1, BNIP3, SLC7A5, ZNF513, NIPAL1, PIK3R6, DNAJC3-DT, SDS, ALDH1A3-AS1, TBCB, ENSG00000205360, RNASEH1-DT, ERG28, MUC15, ICMT, PDE7A, PLA2G12A, FAH, LINC02610, ARSK, C1QL2, RCC1, SSPN,
UTP14A, IPO5, PLCD3, TRAV6, CARMIL3, RPF2, IGF2BP2, NWD2, ENSG00000279362, SNTA1, MAP6D1, AL008718.2, DSEL, IRX4, LINC01972, XPO4, XKR6, CASP9, ENSG00000272205, BCAS2, PTCD2, TM9SF3, PRKCZ-DT, ZNF18, TTC1,
RNU6-2, ZNF582, RFNG, ENSG00000279631, RNU6-889P, TET3, TSEN34, STAG3L4, GFER, DPP10, CCNI, PAAF1, MGAT4A, IDH1-AS1, AC022447.2, SIPA1L1, LEPROT, TMEM175, ANKS3, MTO1, TBX2, DGLUCY, CLINT1, RP9, ATP7B,
SNHG4, SHISA6, TBC1D23, CFAP298, RFC4, ZSCAN20, LDB1, MAEL, BARX1, RAB11FIP2, CAPN15, PCTP, ENSG00000259060, ENSG00000183514, BHLHE40-AS1, LINC00877, MAGED2, DEDD2, SUV39H2, ZFP64, SP4, ASCC1, SPG21, FZD9, CNDP2,
AL118522.1, GRWD1, TBC1D17, EP400P1, HOXA7, ENSG00000272822, ENSG00000244062, SNX25P1, RBL1, RNU6-1, GOLM2, WWTR1, GJC1, PYROXD2, ACSF3, ENSG00000223734, CCDC181, SLC2A8, LOC105274304, ENSG00000274317, EVI5, ELMO1, HIC1, VPS50, RPL23A,
DNAJC25, COBL, KCNK13, ENSG00000188185, WDR82, MAHAC, VASP, HMOX2, KPNB1, THAP4, ENSG00000260031, LINC00682, MROH8, PGAP1, FHL1, HDAC11-AS1, SPINT4, SPCS3, HERPUD2, ST8SIA1, ENSG00000224032, KCNE5, SLC34A1, MTMR2, AP000282.1,
ENSG00000237004, ATPAF1, HTR1A, DRG2, CHCHD1, C2orf72, HBP1, NCAPH2, DUSP3, MID2, RNA5SP304, AL365255.1, USF2, SCMH1, LDHB, TOB1, VTI1A, NAGPA, NRXN3, AL360012.1, CHD5, VIM-AS1, PPP1R3C, LINC00658, ABHD1,
RAPGEF4-AS1, CCDC12, NAGPA-AS1, GPATCH2, AL354892.1, PCCB, CDKL5, HPS1, ZNF808, RNF175, TSTD1, GPC2, ENSG00000225905, TCAIM, DCUN1D3, MPP3, TRPM7, MRPS22, NCR3LG1, DBIL5P, ZNF45, ATG14, ADCK1, MDC1, SLCO5A1-AS1,
CFAP69, ENSG00000265451, CDC20-DT, ZDHHC21, PTGFR, SOWAHA, MAP1A, TUBGCP5, MUCL1, AC011912.1, ENSG00000257520, NR4A1, TMEM200A, ATP1A1, CERS2, HSD17B14, ENSG00000259461, SPATA4, CLIP4, DMGDH, MEF2C, ENSG00000274547, CD99, CIAO2B, PWWP2B,
SFRP2, ENSG00000278050, FSD1L, CORO7-PAM16, ENSG00000242387, CRYGN, HTR3E, EEF1B2, TNRC6A, LINC01285, ZDHHC13, DONSON, LRRC40, PDSS1, C5orf34, HAS3, SNCA, SNHG3, ELL3, MFSD8, KIF3A, KIF4A, URB2, MMP11, PPFIA4,
AC011484.1, WWOX, COX5B, NTMT1, MTA2, VCP, ENSG00000279393, CEP192, TMEM209, NCAPD3, GLYATL1, COMMD6, SCFD2, AC078802.1, CYP2J2, CARD19, PRKD2, BCL7B, KHDRBS2, NSG1, MSL1, LETMD1, ENSG00000225727, DIPK1B, NBN,
ADGRL1, AP001178.1, KDM6A, TFR2, UGGT2, SCAF8, ENSG00000273049, ULBP3, C3orf52, PSMD1, ZNF791, FOXN3, SQLE-DT, ACTL6A, H2AX, CRYZL1, LINC02018, AHNAK2, TMEM218, ALG3, CMTR2, AC023389.1, RNU4ATAC, CCDC71, ATP6V0D1,
POLR3K, PRELID1, BCL7A, ENSG00000260908, REPS2, DDHD1-DT, TMEM65, TNNC2, ATP8B2, AC006449.6, IFNGR1, FYRD1, ZNF606, MOBP, AC125494.1, AC103952.1, TTC7B, GPR139, GDF5, HORMAD2, AC128709.3, LOC124903629, AL589843.1, GCC1, ZMYND15,
ANKRD10, ENSG00000254966, ANKRD37, ZDHHC12, CRABP2, UMPS, LOC101929566, ENSG00000120341
